Organism: Homo sapiens
Source: Harmonizome dataset GO Biological Process Annotations 2025
Set type: biological process
Association: gene-biological process associations from curated gene annotations
Measurement: association by literature curation

Genes (44):
GDNF, YBX1, TENT5B, PABPC1, RBM24, SLC11A1, HNRNPAB, LARP1, DHX9, AXIN2, CPAMD8, A1CF, PAIP1, ZC3H14, NRDE2, FXR1, E2F1, APOBEC1, ELAVL1, IREB2, TENT5C, TAF15, EIF4ENIF1, ZAR1, PKP1,
NOCT, FAM76B, METTL14, IGF2BP1, TENT5A, MEIOC, PKP3, FUS, DHX34, HNRNPU, SYNCRIP, QKI, CIRBP, HNRNPD, THRAP3, NBAS, CSDE1, DND1, TENT5D

Gene set: negative regulation of mRNA catabolic process
Any process that stops, prevents or reduces the frequency, rate or extent of mRNA catabolic process. (Gene Ontology, GO_1902373)
Link: http://amigo.geneontology.org/amigo/term/GO:1902373
